# nephrocalcinosis

Organism: Drosophila melanogaster
Source: Alliance of Genome Resources disease annotations
Evidence codes: IEA electronic annotation

A condition characterized by calcification of the renal tissue itself. It is usually seen in distal RENAL TUBULAR ACIDOSIS with calcium deposition in the DISTAL KIDNEY TUBULES and the surrounding interstitium. Nephrocalcinosis causes RENAL INSUFFICIENCY.

Associated genes (2):
- PolG2 (DNA polymerase gamma subunit 2): implicated via orthology, IEA based on Polg2 (Mmu)
- fs(1)h (female sterile (1) homeotic): implicated via orthology, IEA based on Brd4 (Mmu)

Further genes annotated to more specific terms (4):
- ClC-c (Chloride channel-c)
- CG5902 (uncharacterized protein)
- CG31145 (uncharacterized protein)
- Pi3K21B (Pi3K21B)

Identifier: DOID:12679
Synonyms: kidney disorder involving deposition of calcium and oxalate or phosphate in the renal tubules; nephrocalcinoses
Parent terms: is a calcinosis; is a kidney disease
Child terms with annotated genes: amelogenesis imperfecta type 1G (1); SHORT syndrome (1); low molecular weight proteinuria with hypercalciuric nephrocalcinosis (1); midface hypoplasia, hearing impairment, elliptocytosis, and nephrocalcinosis (1)
